microRNA set: Gch1
Species: Mus musculus
Database: miEAA, miRTarBase mature

microRNAs (1):
mmu-miR-181b-5p
